Organism: Homo sapiens
Source: miEAA, miRTarBase mature

microRNAs (1):
hsa-miR-320a-3p

microRNA set: DOK3
